DISEASES Text-mining Gene-Disease Association Evidence Scores
Organism: Homo sapiens
Source: Harmonizome
gene-disease co-occurrence scores from text-mining biomedical abstracts

## dissociative amnesia
A dissociative disorder where he continuity of the patient's memory is disrupted. Patients with dissociative amnesia have recurrent episodes in which they forget important personal information or events, usually connected with trauma or severe stress. (Human Disease Ontology, DOID_11037)
Genes: PDYN

## immature cataract
Genes: MPIG6B, AKR1B1, CSN1S1, DNAH8

## tuberculous salpingitis
An urogenital tuberculosis that results_in formation of granulomas located_in fallopian tube. (Human Disease Ontology, DOID_0050166)
Genes: BRCA2, BRCA1, ERBB2, TP53

## brain angioma
Genes: RAET1E, FLT1

## epidemic pleurodynia
A viral infectious disease that results_in necrosis located_in intercostal muscle, has_material_basis_in Human enterovirus B. The infection has_symptom severe chest pain, has_symptom fever, has_symptom malaise, has_symptom pleuritis, and has_symptom headache. (Human Disease Ontology, DOID_10882)
Genes: CACNA1B, LCK

## white piedra
A superficial mycosis that is a superficial fungal infection of the hair shaft caused by Trichosporon beigelii. Infected hairs develop soft greyish-white nodules along the shaft. (Human Disease Ontology, DOID_13902)
Genes: F3

## miliaria
Genes: TSPAN7, SCNN1G, OTC, IL10

## gum cancer
Genes: MMP8

## vaginal carcinoma
A vaginal cancer that has_material_basis_in epithelial cells. (Human Disease Ontology, DOID_0050918)
Genes: ERBB4

## scalp dermatosis
Genes: CGA

## retroperitoneum carcinoma
Genes: CDKN2A

## verrucous papilloma
Genes: OR10R2

## vaginal adenosarcoma
A vaginal carcinosarcoma derives_from the glands that line the uterus. (Human Disease Ontology, DOID_4117)
Genes: ERBB4

## axillary lipoma
An organ system benign neoplasm located_in the axilla, an area directly under the arm and shoulder joint composed_of adipose tissue. (Human Disease Ontology, DOID_10205)
Genes: CD68

## ileum cancer
A small intestine cancer that is located_in the ileum. (Human Disease Ontology, DOID_10153)
Genes: CTSB, FTL, FTH1

## conjunctival deposit
Genes: TYR, ACE, CD68, FTL, FTH1

## breast cyst
Genes: PIP, CD68

## breast papillomatosis
Genes: CDKN2A, CCND1, ERBB2, TP53

## tibial adamantinoma
An adamantinoma of long bone that is located_in the tibia. (Human Disease Ontology, DOID_6322)
Genes: SSX1, F8, SMUG1, CD34, PTH

## spastic entropion
Genes: MMP7, MMP3, CSN1S1, MMP1, MMP2, MMP9

## granulomatous endometritis
Genes: PER2, PGR, ESR1

## pontiac fever
A legionellosis that involves a milder respiratory illness without pneumonia. Symptoms include fever, headache and muscle aches which last for 2 to 5 days. (Human Disease Ontology, DOID_0050150)
Genes: SGTA, SDCBP, TRIM37, TNF

## african histoplasmosis
A histoplasmosis that results_in systemic fungal infection, has_material_basis_in Histoplasma capsulatum var duboisii, transmitted_by airborne spores and results_in_formation_of nodules, results_in_formation_of ulcers and results_in_formation_of osteolytic bone lesions. (Human Disease Ontology, DOID_11315)
Genes: ALB, CD4

## meningeal melanomatosis
Genes: SYP, NGF, B2M, ENO2, FN1, IL6

## periosteal chondrosarcoma
Genes: PTHLH

## conjunctival pterygium
Genes: PCP2

## eccrine adenocarcinoma
An eccrine sweat gland cancer that derives_from epithelial cells of glandular origin. (Human Disease Ontology, DOID_4920)
Genes: PIP, KRT7, ESR1, CD34, PDPN

## alternating exotropia
Genes: BUB1B

## pseudomembranous conjunctivitis
A acute conjunctivitis which involves a fibrin-rich exudate formation on the surface of the conjunctiva. Infectious causes of pseudomembranes include Corynebacterium diphtheriae, streptococci, pneumococci, herpes simplex virus, adenovirus, Chlamydia and gonococci. Other causes include chemical (alkali) irritants, erythema multiforme, and ocular pemphigoid. (Human Disease Ontology, DOID_11190)
Genes: PLG, TNC, FN1

## finger agnosia
An agnosia that is a loss of the ability to distinguish the fingers on the hand. (Human Disease Ontology, DOID_0060141)
Genes: AGL, MBP, CD6, TBX1, ENO2

